Organism: Canis lupus familiaris
Source: Gene Ontology annotations
Aspect: molecular function
Evidence codes: IEA electronic annotation

Genes annotated directly (1):
- UFC1: enables, IEA

GO term: UFM1 conjugating enzyme activity
Isoenergetic transfer of UFM1 from one protein to another via the reaction X-UFM1 + Y = Y-UFM1 + X, where both the X-UFM1 and Y-UFM1 linkages are thioester bonds between the C-terminal amino acid of UFM1 and a sulfhydryl side group of a cysteine residue.
Identifier: GO:0061657
Parent terms: is a ubiquitin-like protein conjugating enzyme activity; is a UFM1 transferase activity
